Organism: Homo sapiens
Source: Rat Genome Database disease ontology annotations
Evidence codes: IAGP association of genotype and phenotype

Genes annotated directly (1):
- IL12RB2 (interleukin 12 receptor subunit beta 2): IAGP from ClinVar PMID:25741868; IAGP from ClinVar PMID:28492532

Disease: primary biliary cholangitis 3
A primary biliary cholangitis that has material basis in variation at the IL12RB2 locus on chromosome 1p31.2.
Identifier: DOID:0070360
Synonyms: IL12RB2-RELATED CONDITION; PBC3; Primary Biliary Cirrhosis 3
Parent terms: is a primary biliary cholangitis
